# NSC 95397

Organism: Homo sapiens
Source: Probes & Drugs

Targets (52):
- S100B (S100 calcium binding protein B): inhibitor; covalent
- ALOX12 (arachidonate 12-lipoxygenase, 12S type): biochemical pActivity 5.15
- CDC25A (cell division cycle 25A): biochemical pActivity 5.85
- ALDH1A1 (aldehyde dehydrogenase 1 family member A1): biochemical pActivity 4.58
- KMT2A (lysine methyltransferase 2A): biochemical pActivity 4.45
- CYP1A2 (cytochrome P450 family 1 subfamily A member 2): biochemical pActivity 6.2
- HKDC1 (hexokinase domain containing 1): biochemical pActivity 5.3
- ATG4B (autophagy related 4B cysteine peptidase): biochemical pActivity 4.89
- BLM (BLM RecQ like helicase): biochemical pActivity 5.05
- L3MBTL1 (L3MBTL histone methyl-lysine binding protein 1): biochemical pActivity 4.55
- CDC25B (cell division cycle 25B): biochemical pActivity 5.76
- TLR9 (toll like receptor 9): cellular pActivity 5.73
- HSD17B10 (hydroxysteroid 17-beta dehydrogenase 10): biochemical pActivity 5.5
- ALDOA (aldolase, fructose-bisphosphate A): biochemical pActivity 5.2
- PMP22 (peripheral myelin protein 22): biochemical pActivity 5.07
- STAT6 (signal transducer and activator of transcription 6): biochemical pActivity 5.2
- LMNA (lamin A/C): biochemical pActivity 5.38
- NPSR1 (neuropeptide S receptor 1): biochemical pActivity 4.9
- REP: biochemical pActivity 4.75
- S100A4 (S100 calcium binding protein A4): biochemical pActivity 5.12
- THPO (thrombopoietin): biochemical pActivity 5.9
- TGR: biochemical pActivity 6.3
- CYP2D6 (cytochrome P450 family 2 subfamily D member 6 (gene/pseudogene)): biochemical pActivity 4.5
- GALK1 (galactokinase 1): biochemical pActivity 4.72
- NFKB1 (nuclear factor kappa B subunit 1): biochemical pActivity 5.4
- GMNN (geminin DNA replication inhibitor): biochemical pActivity 5.4
- CDC25C (cell division cycle 25C): biochemical pActivity 7.18
- APAF1 (apoptotic peptidase activating factor 1): biochemical pActivity 4.9
- MTOR (mechanistic target of rapamycin kinase): cellular pActivity 5.65
- RORC (RAR related orphan receptor C): biochemical pActivity 5.85
- CASP1 (caspase 1): biochemical pActivity 4.8
- HIF1A (hypoxia inducible factor 1 subunit alpha): biochemical pActivity 5.2
- TSHR (thyroid stimulating hormone receptor): biochemical pActivity 5.1
- MAP2K7 (mitogen-activated protein kinase kinase 7): cellular pActivity 5.96
- MAPK1 (mitogen-activated protein kinase 1): biochemical pActivity 4.68
- MAPT (microtubule associated protein tau): biochemical pActivity 5.3
- CYP3A4 (cytochrome P450 family 3 subfamily A member 4): biochemical pActivity 4.6
- AMPC: biochemical pActivity 5.3
- FTL (ferritin light chain): biochemical pActivity 4.45
- KDM4E (lysine demethylase 4E): biochemical pActivity 5.85
- CHRM1 (cholinergic receptor muscarinic 1): biochemical pActivity 5.0
- TDP2 (tyrosyl-DNA phosphodiesterase 2): biochemical pActivity 4.15
- CYP2C19 (cytochrome P450 family 2 subfamily C member 19): biochemical pActivity 7.1
- FBXO3 (F-box protein 3): biochemical pActivity 6.05
- MEN1 (menin 1): biochemical pActivity 4.45
- LEF: biochemical pActivity 5.25
- TP53 (tumor protein p53): biochemical pActivity 6.15
- CYP2C9 (cytochrome P450 family 2 subfamily C member 9): biochemical pActivity 5.3
- RECQL (RecQ like helicase): biochemical pActivity 4.6
- HPGD (15-hydroxyprostaglandin dehydrogenase): biochemical pActivity 5.55
- FFP: biochemical pActivity 6.55
- THRB (thyroid hormone receptor beta): biochemical pActivity 4.85
